# separation of sister chromatids in stationary phase

Organism: Schizosaccharomyces pombe
Source: PomBase single-locus phenotype annotations

A cellular process phenotype in which sister chromatids partially separate in G2 arrest after glucose starvation (i.e. stationary phase).

Genes whose perturbation gives this phenotype (1):
- cdc2 (cyclin-dependent protein kinase Cdk1/Cdc2): cdc2-L7 (amino_acid_mutation, Not assayed or wild type, microscopy) PMID:37128864

Identifier: FYPO:0008097
Parent terms: is a abnormal chromosome organization
